iModulon: NO Stress iModulon
Species: Escherichia coli K-12 MG1655
Database: iModulonDB, dataset precise1k
Regulator: NsrR or NarP
Function: Nitric oxide sensing and detoxification, iron-sulfur cluster repair, anaerobic growth
Category: Uncharacterized
Overlap with the known regulon: precision 82%, recall 8%
Method: independent component analysis of an RNA expression compendium
Expression variance explained: 0.08%

Member genes:
- carB (b0033): carbamoyl phosphate synthetase subunit beta [Nucleotide transport and metabolism]
- hcr (b0872): NADH oxidoreductase [Energy production and conversion]
- hcp (b0873): protein S-nitrosylase [Energy production and conversion]
- fdnH (b1475): formate dehydrogenase N subunit beta [Energy production and conversion]
- fdnI (b1476): formate dehydrogenase N subunit gamma [Energy production and conversion]
- yoaG (b1796): DUF1869 domain-containing protein YoaG [Function unknown]
- yeaR (b1797): DUF1971 domain-containing protein YeaR [Inorganic ion transport and metabolism]
- hmp (b2552): nitric oxide dioxygenase [Energy production and conversion]
- ygbA (b2732): protein YgbA [Function unknown]
- ubiC (b4039): chorismate lyase [Coenzyme transport and metabolism]
- ytfE (b4209): iron-sulfur cluster repair protein YtfE [Cell cycle control, cell division, chromosome partitioning]
